Patent ductus arteriosus (part 1 of 2)
Homo sapiens, Human Phenotype Ontology gene annotations

In utero, the ductus arteriosus (DA) serves to divert ventricular output away from the lungs and toward the placenta by connecting the main pulmonary artery to the descending aorta. A patent ductus arteriosus (PDA) in the first 3 days of life is a physiologic shunt in healthy term and preterm newborn infants, and normally is substantially closed within about 24 hours after bith and completely closed after about three weeks. Failure of physiologcal closure is referred to a persistent or patent ductus arteriosus (PDA). Depending on the degree of left-to-right shunting, PDA can have clinical consequences.

Identifier: HP:0001643
Synonyms: Ductus arteriosus; Patent ductus Botalli; PDA; Persistent arterial duct; Persistent ductus arteriosus
Parent terms: is a Congenital malformation of the great arteries
Child terms with annotated genes: Patent ductus arteriosus after birth at term (7); Patent ductus arteriosus after premature birth (1)

Genes with this phenotype in their diseases (406):
- ABCC9: Cantú syndrome (ORPHA:1517, frequent); hypertrichotic osteochondrodysplasia Cantu type (OMIM:239850)
- ABCD4: methylmalonic acidemia with homocystinuria, type cblJ (OMIM:614857, 1/2)
- ACSL4: Alport syndrome-intellectual disability-midface hypoplasia-elliptocytosis syndrome (ORPHA:86818, occasional)
- ACTA2: multisystemic smooth muscle dysfunction syndrome (OMIM:613834, 5/5); Familial thoracic aortic aneurysm and aortic dissection (ORPHA:91387, occasional)
- ACTB: ACTB-associated syndromic thrombocytopenia (OMIM:620475, 1/7); Baraitser-Winter syndrome 1 (OMIM:243310)
- ADAMTS10: Weill-Marchesani syndrome 1 (OMIM:277600); Weill-Marchesani syndrome (ORPHA:3449, occasional)
- ADAMTS17: Weill-Marchesani syndrome (ORPHA:3449, occasional)
- ADAT3: Intellectual disability-strabismus syndrome (ORPHA:363528, occasional)
- AFF4: cognitive impairment - coarse facies - heart defects - obesity - pulmonary involvement - short stature - skeletal dysplasia syndrome (OMIM:616368, 3/3); Cognitive impairment-coarse facies-heart defects-obesity-pulmonary involvement-short stature-skeletal dysplasia syndrome (ORPHA:444077, frequent)
- AGGF1: Capillary-lymphatic-venous malformation with segmental distribution (ORPHA:90308, occasional)
- AGO2 (argonaute RISC catalytic component 2): Lessel-Kreienkamp syndrome (OMIM:619149, 1/21)
- ALB: congenital analbuminemia (OMIM:616000, 2/11)
- ALG12: ALG12-CDG (ORPHA:79324, very rare); ALG12-congenital disorder of glycosylation (OMIM:607143)
- ALG8: ALG8-congenital disorder of glycosylation (OMIM:608104, 1/3)
- AMER1: osteopathia striata with cranial sclerosis (OMIM:300373)
- AMMECR1: midface hypoplasia, hearing impairment, elliptocytosis, and nephrocalcinosis (OMIM:300990, 1/1); Alport syndrome-intellectual disability-midface hypoplasia-elliptocytosis syndrome (ORPHA:86818, occasional)
- ANK1: 8p11.2 deletion syndrome (ORPHA:251066, occasional)
- ANKS6: nephronophthisis 16 (OMIM:615382, 1/7)
- APC2: Sotos syndrome (ORPHA:821, occasional)
- ARF1: Periventricular nodular heterotopia (ORPHA:98892, frequent)
- ARFGEF2: Periventricular nodular heterotopia (ORPHA:98892, frequent)
- ARID1A: Coffin-Siris syndrome (ORPHA:1465, occasional)
- ARID1B (AT-rich interaction domain 1B): Coffin-Siris syndrome 1 (OMIM:135900); Coffin-Siris syndrome (ORPHA:1465, occasional)
- ARID2: Coffin-Siris syndrome (ORPHA:1465, occasional)
- ARL6IP6: Cutis marmorata telangiectatica congenita (ORPHA:1556, occasional)
- ARSL: Brachytelephalangic chondrodysplasia punctata (ORPHA:79345, very rare)
- ARVCF: 22q11.2 deletion syndrome (ORPHA:567, occasional)
- ARX: X-linked lissencephaly with abnormal genitalia (ORPHA:452, occasional)
- ASCC1: spinal muscular atrophy with congenital bone fractures 2 (OMIM:616867, 2/2)
- ASXL2: Shashi-Pena syndrome (OMIM:617190, 1/6)
- ATXN7L3: Harel-Tora neurodevelopmental syndrome (OMIM:621377, 1/8)
- AXIN1: craniometadiaphyseal osteosclerosis with hip dysplasia (OMIM:620558, 1/7)
- B3GLCT: Peters plus syndrome (OMIM:261540); Peters plus syndrome (ORPHA:709, occasional)
- BAZ1B: Williams syndrome (ORPHA:904, occasional)
- BCOR: Oculofaciocardiodental syndrome (ORPHA:2712, occasional); microphthalmia, syndromic 2 (OMIM:300166)
- BMPR1A: Juvenile polyposis of infancy (ORPHA:79076, occasional)
- BRAF: Noonan syndrome (ORPHA:648, very rare); Noonan syndrome 1 (OMIM:163950)
- BRCA1: Fanconi anemia (ORPHA:84, occasional)
- BRCA2: Fanconi anemia (ORPHA:84, occasional)
- BRIP1: Fanconi anemia (ORPHA:84, occasional)
- BUD23: Williams syndrome (ORPHA:904, occasional)
- C2CD3: Orofaciodigital syndrome type 14 (ORPHA:434179, frequent); orofaciodigital syndrome type 14 (OMIM:615948)
- CACHD1 (cache domain containing 1): Davis-Wells syndrome (OMIM:621566, 1/6)
- CACNA1C: Timothy syndrome (OMIM:601005, 10/17)
- CADM3: Charcot-Marie-Tooth disease, axonal, type 2FF (OMIM:619519, 1/4)
- CASZ1: 1p36 deletion syndrome (ORPHA:1606, occasional)
- CBL: Noonan syndrome (ORPHA:648, very rare)
- CCDC22: Ritscher-Schinzel syndrome 2 (OMIM:300963)
- CCDC47: trichohepatoneurodevelopmental syndrome (OMIM:618268, 2/4)
- CD96: C syndrome (OMIM:211750)
- CDC42: Takenouchi-Kosaki syndrome (OMIM:616737, 1/2); Takenouchi-Kosaki syndrome (ORPHA:487796, occasional)
- CDC42BPB: Chilton-Okur-Chung neurodevelopmental syndrome (OMIM:619841, 1/10)
- CEP120: short-rib thoracic dysplasia 13 with or without polydactyly (OMIM:616300)
- CEP295: Seckel syndrome 11 (OMIM:620767, 2/4)
- CHD4 (chromodomain helicase DNA binding protein 4): Sifrim-Hitz-Weiss syndrome (OMIM:617159, 2/5)
- CHD7: CHARGE syndrome (ORPHA:138, frequent); CHARGE syndrome (OMIM:214800, 1/3)
- CHRM3: Prune belly syndrome (ORPHA:2970, occasional); prune belly syndrome (OMIM:100100)
- CIROP: visceral heterotaxy 12 (OMIM:619702, 5/21)
- CIROZ: visceral heterotaxy 14 (OMIM:621080, 3/17)
- CLIP2: Williams syndrome (ORPHA:904, occasional)
- COA6: cardioencephalomyopathy, fatal infantile, due to cytochrome c oxidase deficiency 4 (OMIM:616501, 1/1)
- COG6: COG6-congenital disorder of glycosylation (OMIM:614576, 2/4)
- COL18A1: Knobloch syndrome (ORPHA:1571, occasional); Knobloch syndrome 1 (OMIM:267750, 1/24)
- COMT: 22q11.2 deletion syndrome (ORPHA:567, occasional)
- CREBBP: Rubinstein-Taybi syndrome due to 16p13.3 microdeletion (ORPHA:353281, occasional); Rubinstein-Taybi syndrome due to CREBBP mutations (OMIM:180849, 4/9); Rubinstein-Taybi syndrome due to CREBBP mutations (ORPHA:353277, occasional)
- CSGALNACT1 (chondroitin sulfate N-acetylgalactosaminyltransferase 1): skeletal dysplasia, mild, with joint laxity and advanced bone age (OMIM:618870, 1/2)
- CTCF: CTCF-related neurodevelopmental disorder (OMIM:615502, 1/4); CTCF-related neurodevelopmental disorder (ORPHA:363611, frequent)
- CTU2: microcephaly, facial dysmorphism, renal agenesis, and ambiguous genitalia syndrome (OMIM:618142)
- CUX1: global developmental delay with or without impaired intellectual development (OMIM:618330, 2/9)
- DACT1 (dishevelled binding antagonist of beta catenin 1): Townes-Brocks syndrome (ORPHA:857, occasional)
- DAND5: visceral heterotaxy 13 (OMIM:621079, 1/1)
- DAW1: ciliary dyskinesia, primary, 52 (OMIM:620570, 1/6)
- DDX3X: Toriello-Carey syndrome (ORPHA:3338, occasional)
- DHCR24: desmosterolosis (OMIM:602398, 1/2); Desmosterolosis (ORPHA:35107, occasional)
- DHCR7: Smith-Lemli-Opitz syndrome (ORPHA:818, occasional); Smith-Lemli-Opitz syndrome (OMIM:270400)
- DHRSX: congenital disorder of glycosylation, type 1DD (OMIM:301133, 1/4)
- DMPK: Congenital-onset Steinert myotonic dystrophy (ORPHA:589821, occasional)
- DMRT2 (doublesex and mab-3 related transcription factor 2): spondylocostal dysostosis 7 (OMIM:621523, 1/1)
- DNAH9: ciliary dyskinesia, primary, 40 (OMIM:618300, 1/5)
- DNAJC30: Williams syndrome (ORPHA:904, occasional)
- DNMT3A (DNA methyltransferase 3 alpha): Tatton-Brown-Rahman syndrome (ORPHA:404443, very rare)
- DPF2: Coffin-Siris syndrome (ORPHA:1465, occasional)
- DPM1: congenital disorder of glycosylation type 1E (OMIM:608799)
- DTNA: left ventricular noncompaction 1 (OMIM:604169, 1/6)
- DVL3 (dishevelled segment polarity protein 3): autosomal dominant Robinow syndrome 3 (OMIM:616894, 1/4)
- DYNC2LI1: short-rib thoracic dysplasia 15 with polydactyly (OMIM:617088)
- DYRK1A: Intellectual disability syndrome due to a DYRK1A point mutation (ORPHA:464311, very rare); DYRK1A-related intellectual disability syndrome (OMIM:614104, 1/1)
- EBF3: Distal deletion 10q syndrome (ORPHA:96148, occasional)
- ECE1: Hirschsprung disease, cardiac defects, and autonomic dysfunction (OMIM:613870, 1/1)
- EED: Cohen-Gibson syndrome (OMIM:617561, very rare)
- EEFSEC: neurodevelopmental disorder with progressive spasticity and brain abnormalities (OMIM:621102, 1/1)
- EFEMP2: Familial thoracic aortic aneurysm and aortic dissection (ORPHA:91387, occasional)
- EHMT1: Kleefstra syndrome 1 (OMIM:610253, 2/110)
- EIF4A2: neurodevelopmental disorder with hypotonia and speech delay, with or without seizures (OMIM:620455, 1/1)
- EIF4H: Williams syndrome (ORPHA:904, occasional)
- ELN: Williams syndrome (ORPHA:904, occasional); Familial thoracic aortic aneurysm and aortic dissection (ORPHA:91387, occasional)
- EOGT: Adams-Oliver syndrome 4 (OMIM:615297, 1/5)
- EP300: Rubinstein-Taybi syndrome due to EP300 haploinsufficiency (ORPHA:353284, occasional); Rubinstein-Taybi syndrome due to CREBBP mutations (OMIM:180849, 4/9)
- ERCC4: Fanconi anemia (ORPHA:84, occasional)
- ERF (ETS2 repressor factor): Chitayat syndrome (OMIM:617180, 2/6)
- ERMARD (ER membrane associated RNA degradation): Periventricular nodular heterotopia (ORPHA:98892, frequent)
- ESCO2: Roberts-SC phocomelia syndrome (OMIM:268300)
- EXT2: seizures-scoliosis-macrocephaly syndrome (OMIM:616682, very rare)
- EZH2: Weaver syndrome (OMIM:277590, 1/3)
- FAAP100: Fanconi anemia complementation group X (OMIM:621258, 2/4); Fanconi anemia (ORPHA:84, occasional)
- FANCA: Fanconi anemia (ORPHA:84, occasional)
- FANCB: Fanconi anemia complementation group B (OMIM:300514, 2/6); Fanconi anemia (ORPHA:84, occasional)
- FANCC: Fanconi anemia (ORPHA:84, occasional)
- FANCD2: Fanconi anemia complementation group D2 (OMIM:227646, 4/29); Fanconi anemia (ORPHA:84, occasional)
- FANCE: Fanconi anemia (ORPHA:84, occasional)
- FANCF: Fanconi anemia complementation group F (OMIM:603467, 1/3); Fanconi anemia (ORPHA:84, occasional)
- FANCG: Fanconi anemia (ORPHA:84, occasional)
- FANCI: Fanconi anemia complementation group I (OMIM:609053, 1/3); Fanconi anemia (ORPHA:84, occasional)
- FANCL: Fanconi anemia (ORPHA:84, occasional)
- FANCM: Fanconi anemia (ORPHA:84, occasional)
- FBN1: Weill-Marchesani syndrome 2, dominant (OMIM:608328); Weill-Marchesani syndrome (ORPHA:3449, occasional); Familial thoracic aortic aneurysm and aortic dissection (ORPHA:91387, occasional)
- FBN2: congenital contractural arachnodactyly (OMIM:121050)
- FBXL4: mitochondrial DNA depletion syndrome 13 (OMIM:615471, 5/11)
- FBXO22: Tayoun-Maawali syndrome (OMIM:621184, 5/15)
- FGF10: Lacrimoauriculodentodigital syndrome (ORPHA:2363, very rare)
- FGFR2: Lacrimoauriculodentodigital syndrome (ORPHA:2363, very rare)
- FGFR3: Thanatophoric dysplasia type 1 (ORPHA:1860, occasional); Thanatophoric dysplasia type 2 (ORPHA:93274, occasional); Lacrimoauriculodentodigital syndrome (ORPHA:2363, very rare)
- FKBP14: Ehlers-Danlos syndrome, kyphoscoliotic type, 2 (OMIM:614557, 1/1)
- FKBP6: Williams syndrome (ORPHA:904, occasional)
- FLNA (filamin A): FLNA-related X-linked myxomatous valvular dysplasia (ORPHA:555877, very rare); Neuronal intestinal pseudoobstruction (ORPHA:99811, very frequent); Periventricular nodular heterotopia (ORPHA:98892, frequent); 2 more
- FOCAD: liver disease, severe congenital (OMIM:619991, 2/14)
- FOXC1: Axenfeld-Rieger syndrome type 3 (OMIM:602482)
- FOXC2: Lymphedema-distichiasis syndrome (ORPHA:33001, occasional); lymphedema-distichiasis syndrome (OMIM:153400)
- FOXE3: Familial thoracic aortic aneurysm and aortic dissection (ORPHA:91387, occasional)
- FOXF1: alveolar capillary dysplasia with misalignment of pulmonary veins (OMIM:265380, 22/51); Congenital alveolar capillary dysplasia (ORPHA:210122, frequent)
- FRA10AC1: neurodevelopmental disorder with growth retardation, dysmorphic facies, and corpus callosum abnormalities (OMIM:620113, 1/5)
- FRYL: Pan-Chung-Bellen syndrome (OMIM:621049, 3/14)
- FTO: lethal polymalformative syndrome, Boissel type (OMIM:612938)
- FUT8: congenital disorder of glycosylation with defective fucosylation 1 (OMIM:618005, 1/3)
- G6PC3: autosomal recessive severe congenital neutropenia due to G6PC3 deficiency (OMIM:612541, 1/12)
- GABRD: 1p36 deletion syndrome (ORPHA:1606, occasional)
- GATA4: atrial septal defect 2 (OMIM:607941, 1/24); 8p23.1 microdeletion syndrome (ORPHA:251071, occasional)
- GATA6: heart defects, congenital, and other congenital anomalies (OMIM:600001, 1/4); Pancreatic hypoplasia-diabetes-congenital heart disease syndrome (ORPHA:2255, occasional)
- GJA1: Hypoplastic left heart syndrome (ORPHA:2248, occasional)
- GJA5: chromosome 1q21.1 deletion syndrome (OMIM:612474, 2/21)
- GJA8: chromosome 1q21.1 deletion syndrome (OMIM:612474, 2/21)
- GLB1 (galactosidase beta 1): GM1 gangliosidosis type 2 (OMIM:230600, 1/1)
- GLI3: Pallister-Hall syndrome (ORPHA:672, occasional); Pallister-Hall syndrome (OMIM:146510, occasional)
- GLYCTK: D-glyceric aciduria (OMIM:220120, 1/3)
- GNA11: Cutis marmorata telangiectatica congenita (ORPHA:1556, occasional)
- GP1BB: 22q11.2 deletion syndrome (ORPHA:567, occasional)
- GPC3 (glypican 3): Simpson-Golabi-Behmel syndrome type 1 (OMIM:312870)
- GTF2I: Williams syndrome (ORPHA:904, occasional)
- GTF2IRD1 (GTF2I repeat domain containing 1): Williams syndrome (ORPHA:904, occasional)
- GTF2IRD2: Williams syndrome (ORPHA:904, occasional)
- HACD1: congenital myopathy 11 (OMIM:619967, 1/8)
- HDAC4: neurodevelopmental disorder with central hypotonia and dysmorphic facies (OMIM:619797, 1/6)
- HEY2: Familial thoracic aortic aneurysm and aortic dissection (ORPHA:91387, occasional)
- HIRA: 22q11.2 deletion syndrome (ORPHA:567, occasional)
- HPGD (15-hydroxyprostaglandin dehydrogenase): hypertrophic osteoarthropathy, primary, autosomal recessive, 1 (OMIM:259100)
- HSPG2: 1p36 deletion syndrome (ORPHA:1606, occasional)
- HTRA2: 3-methylglutaconic aciduria type 8 (OMIM:617248, 1/5)
- HYAL2: Muggenthaler-Chowdhury-Chioza syndrome (OMIM:621063, 1/6)
- HYMAI: Paternal uniparental disomy of chromosome 6 syndrome (ORPHA:96191, occasional)
- IFT27: Bardet-Biedl syndrome 19 (OMIM:615996, 1/19)
- IFT56 (intraflagellar transport 56): biliary, renal, neurologic, and skeletal syndrome (OMIM:619534, 2/7)
- IGBP1: Corpus callosum agenesis-intellectual disability-coloboma-micrognathia syndrome (ORPHA:52055, frequent); corpus callosum, agenesis of, with impaired intellectual development, ocular coloboma, and micrognathia (OMIM:300472, 1/2)
- IGF2: Silver-Russell syndrome 3 (OMIM:616489, occasional)
- IPO8: VISS syndrome (OMIM:619472, 5/16); Loeys-Dietz syndrome (ORPHA:60030, very frequent)
- JKAMP: neurodevelopmental disorder with seizures and impaired intellectual and language development (OMIM:621533, 1/1)
- JMJD1C: 22q11.2 deletion syndrome (ORPHA:567, occasional)
- KANSL1: Koolen-de Vries syndrome (OMIM:610443, 1/22)
- KAT6A: KAT6-related intellectual disability-craniofacial anomalies-cardiac defects syndrome (ORPHA:457193, frequent); autosomal dominant intellectual disability-craniofacial anomalies-cardiac defects syndrome (OMIM:616268)
- KAT6B: Blepharophimosis-intellectual disability syndrome, SBBYS type (ORPHA:3047, frequent)
- KAT8: Li-Ghorbani-Weisz-Hubshman syndrome (OMIM:618974, 1/9)
- KCNAB2: 1p36 deletion syndrome (ORPHA:1606, occasional)
- KCNE5: Alport syndrome-intellectual disability-midface hypoplasia-elliptocytosis syndrome (ORPHA:86818, occasional)
- KCNH1: Zimmermann-Laband syndrome 1 (OMIM:135500)
- KCNJ8: Cantú syndrome (ORPHA:1517, frequent)
- KCNN3: Zimmermann-Laband syndrome 3 (OMIM:618658, 2/3)
- KDM2B: neurodevelopmental disorder with congenital cardiac defects and variable renal and ocular abnormalities (OMIM:621474, 3/10)
- KDM6A: Kabuki syndrome 1 (OMIM:147920, 5/45)
- KDM6B: neurodevelopmental disorder with coarse facies and mild distal skeletal abnormalities (OMIM:618505, 2/50)
- KMT2A (lysine methyltransferase 2A): Wiedemann-Steiner syndrome (OMIM:605130, 1/6)
- KMT2B: intellectual developmental disorder, autosomal dominant 68 (OMIM:619934, 1/1)
- KMT2D: Kabuki syndrome 1 (OMIM:147920, 5/45)
- KRAS: oculoectodermal syndrome (OMIM:600268); Noonan syndrome (ORPHA:648, very rare); Noonan syndrome 3 (OMIM:609942)
- KYNU: vertebral, cardiac, renal, and limb defects syndrome 2 (OMIM:617661, 1/2)
- LARS2 (leucyl-tRNA synthetase 2, mitochondrial): hydrops-lactic acidosis-sideroblastic anemia-multisystemic failure syndrome (OMIM:617021, 1/1)
- LEF1: Ectodermal dysplasia 17 with or without limb malformations (OMIM:621224, 1/12)
- LIMK1 (LIM domain kinase 1): Williams syndrome (ORPHA:904, occasional)
- LMBRD1: methylmalonic aciduria and homocystinuria type cblF (OMIM:277380, 1/12)
- LMNA: Restrictive dermopathy (ORPHA:1662, very frequent)
- LMX1B: 9q33.3q34.11 microdeletion syndrome (ORPHA:495818, occasional)
- LOX: Familial thoracic aortic aneurysm and aortic dissection (ORPHA:91387, occasional)
- LTBP2: Weill-Marchesani syndrome (ORPHA:3449, occasional)
- LUZP1: 1p36 deletion syndrome (ORPHA:1606, occasional)
- LZTR1: Noonan syndrome 10 (OMIM:616564, 1/7); Noonan syndrome (ORPHA:648, very rare); Noonan syndrome 2 (OMIM:605275, 1/7)
- MAD2L2: Fanconi anemia (ORPHA:84, occasional)
- MAF: Aymé-Gripp syndrome (ORPHA:1272, occasional)
- MAP1B: Periventricular nodular heterotopia (ORPHA:98892, frequent)
- MAP2K1: Noonan syndrome 1 (OMIM:163950)
- MAP3K7: frontometaphyseal dysplasia 2 (OMIM:617137)
- MAPKAPK5: neurocardiofaciodigital syndrome (OMIM:619869, 1/3)
- MASP1: 3MC syndrome 1 (OMIM:257920)
- MAT2A (methionine adenosyltransferase 2A): Familial thoracic aortic aneurysm and aortic dissection (ORPHA:91387, occasional)
- MCTP2: Distal deletion 15q syndrome (ORPHA:1596, occasional)
- MED11 (mediator complex subunit 11): neurodegeneration with developmental delay, early respiratory failure, myoclonic seizures, and brain abnormalities (OMIM:620327, 1/6)
- MED12: cholestasis-pigmentary retinopathy-cleft palate syndrome (OMIM:301068, 2/4); Hardikar syndrome (ORPHA:1415, occasional)
- MED16: Guillouet-Gordon syndrome (OMIM:621220, 1/20)
- MEGF8: Carpenter syndrome (ORPHA:65759, occasional); MEGF8-related Carpenter syndrome (OMIM:614976, 2/5)
- METTL27: Williams syndrome (ORPHA:904, occasional)
- MFAP5 (microfibril associated protein 5): Familial thoracic aortic aneurysm and aortic dissection (ORPHA:91387, occasional)
